adult doublesex prBl TN2 (male) neuron
Drosophila melanogaster, Alliance of Genome Resources curated wild-type expression

Doublesex-expressing neuron of the adult male that has its cell body in the anterior part of the prothoracic neuromere, on the ventral side, with its cell body in a more lateral position.

Identifier: FBbt:00047374
Synonyms: doublesex-expressing lateral prothoracic TN2 neuron B; dsx-prBl
Parent terms: is a adult doublesex prB TN2 (male) neuron

Genes expressed here (1):
- dsx (doublesex): (adult stage, in situ reporter) PMID:20454565
